Organism: Candida tropicalis MYA-3404
Source: Gene Ontology annotations
Aspect: biological process
Evidence codes: IEA electronic annotation

Genes annotated directly (3):
- ECM7 (Ecm7p): acts upstream of or within, IEA
- CNB1 (calcineurin regulatory subunit B): acts upstream of or within, IEA
- CTRG_05078 (uncharacterized protein): acts upstream of or within, IEA

Further genes annotated to more specific terms (5):
- GDT1 (putative ribosome biosynthesis protein)
- YVC1 (Yvc1p)
- CTRG_01910 (uncharacterized protein)
- PMR1 (Ca(2+)/Mn(2+)-transporting P-type ATPase)
- PMC1 (calcium-transporting ATPase)

GO term: calcium ion homeostasis
Any process involved in the maintenance of an internal steady state of calcium ions within an organism or cell.
Identifier: GO:0055074
Synonyms: regulation of calcium ion concentration
Parent terms: is a monoatomic cation homeostasis; is a inorganic ion homeostasis
Child terms with annotated genes: intracellular calcium ion homeostasis (6)
